# myofibril assembly (GO:0030239)

Organism: Homo sapiens
Source: miEAA, GO Annotations indirect mature

microRNAs (213):
hsa-miR-203b-3p, hsa-miR-3155b, hsa-miR-520e-3p, hsa-miR-4454, hsa-miR-6847-5p, hsa-miR-362-3p, hsa-miR-767-5p, hsa-miR-199b-5p, hsa-miR-4772-5p, hsa-miR-3677-5p, hsa-miR-150-5p, hsa-miR-3680-5p, hsa-miR-96-5p, hsa-miR-3941, hsa-miR-3612, hsa-miR-7847-3p, hsa-miR-548ap-3p, hsa-miR-3155a, hsa-miR-193b-5p, hsa-miR-20a-5p, hsa-miR-548at-5p, hsa-miR-588, hsa-miR-7158-3p, hsa-miR-4789-3p, hsa-miR-4257,
hsa-miR-4755-3p, hsa-miR-526b-5p, hsa-miR-519d-5p, hsa-let-7b-5p, hsa-miR-411-5p, hsa-miR-6754-3p, hsa-miR-6784-3p, hsa-miR-3170, hsa-miR-6869-5p, hsa-miR-7151-3p, hsa-miR-527, hsa-miR-5190, hsa-miR-619-5p, hsa-miR-505-3p, hsa-miR-520h, hsa-miR-483-5p, hsa-miR-3934-5p, hsa-miR-3679-3p, hsa-miR-5192, hsa-miR-6840-3p, hsa-miR-544a, hsa-miR-383-5p, hsa-miR-365a-3p, hsa-miR-520b-3p, hsa-miR-199a-5p,
hsa-miR-3159, hsa-miR-8485, hsa-miR-578, hsa-miR-302e, hsa-miR-4716-5p, hsa-miR-3646, hsa-miR-20b-5p, hsa-miR-329-3p, hsa-miR-3160-3p, hsa-miR-6727-3p, hsa-miR-640, hsa-miR-93-5p, hsa-miR-302d-5p, hsa-miR-130b-3p, hsa-miR-888-3p, hsa-miR-4701-5p, hsa-miR-4775, hsa-miR-4722-3p, hsa-miR-4798-3p, hsa-miR-6821-3p, hsa-miR-3192-3p, hsa-miR-1185-2-3p, hsa-miR-6504-3p, hsa-miR-6855-5p, hsa-miR-302d-3p,
hsa-miR-650, hsa-miR-1261, hsa-miR-3151-3p, hsa-miR-5195-3p, hsa-miR-34a-5p, hsa-miR-3163, hsa-miR-29a-5p, hsa-miR-4295, hsa-miR-5006-3p, hsa-miR-423-3p, hsa-miR-548s, hsa-miR-4435, hsa-miR-130a-3p, hsa-miR-4726-3p, hsa-miR-5587-5p, hsa-miR-141-3p, hsa-miR-378a-5p, hsa-miR-8075, hsa-miR-1236-3p, hsa-miR-633, hsa-miR-4635, hsa-miR-197-3p, hsa-miR-4644, hsa-miR-6862-3p, hsa-miR-412-3p,
hsa-miR-484, hsa-miR-302b-3p, hsa-miR-6867-5p, hsa-miR-944, hsa-miR-574-5p, hsa-miR-4755-5p, hsa-miR-8082, hsa-miR-6829-3p, hsa-miR-544b, hsa-miR-7107-5p, hsa-miR-5680, hsa-miR-520c-3p, hsa-miR-6747-5p, hsa-miR-1306-5p, hsa-miR-1185-5p, hsa-miR-3179, hsa-miR-6890-5p, hsa-miR-3134, hsa-miR-4443, hsa-miR-301a-3p, hsa-miR-6801-5p, hsa-miR-4276, hsa-miR-520d-3p, hsa-miR-627-3p, hsa-miR-1915-3p,
hsa-miR-1224-3p, hsa-miR-125a-3p, hsa-miR-328-3p, hsa-miR-106b-5p, hsa-miR-302a-3p, hsa-miR-4671-3p, hsa-miR-520a-3p, hsa-miR-331-3p, hsa-miR-223-3p, hsa-miR-4282, hsa-miR-223-5p, hsa-miR-4534, hsa-miR-19b-3p, hsa-miR-3666, hsa-miR-4324, hsa-miR-494-3p, hsa-miR-4438, hsa-miR-6764-5p, hsa-miR-1-3p, hsa-miR-3180-5p, hsa-miR-4446-5p, hsa-miR-6757-3p, hsa-miR-6747-3p, hsa-miR-1234-3p, hsa-miR-526b-3p,
hsa-miR-5094, hsa-miR-764, hsa-miR-6782-5p, hsa-miR-4680-5p, hsa-miR-155-5p, hsa-miR-874-5p, hsa-miR-4477a, hsa-miR-623, hsa-miR-17-5p, hsa-miR-4781-3p, hsa-miR-185-5p, hsa-miR-3936, hsa-miR-373-3p, hsa-miR-302b-5p, hsa-miR-454-3p, hsa-miR-200a-3p, hsa-miR-4306, hsa-miR-7515, hsa-miR-1825, hsa-miR-548aa, hsa-miR-548t-3p, hsa-miR-4526, hsa-miR-1303, hsa-miR-519d-3p, hsa-miR-3660,
hsa-miR-6843-3p, hsa-miR-106a-5p, hsa-miR-365b-3p, hsa-miR-126-5p, hsa-miR-1200, hsa-miR-4662a-5p, hsa-miR-1185-1-3p, hsa-miR-603, hsa-miR-6848-3p, hsa-miR-663a, hsa-miR-137-3p, hsa-miR-552-3p, hsa-miR-6778-3p, hsa-miR-5088-3p, hsa-miR-301b-3p, hsa-miR-19a-3p, hsa-miR-520g-3p, hsa-miR-145-5p, hsa-miR-3145-5p, hsa-miR-124-3p, hsa-miR-335-5p, hsa-miR-302c-3p, hsa-miR-3976, hsa-miR-518a-5p, hsa-miR-5089-5p,
hsa-miR-5692a, hsa-miR-6506-5p, hsa-miR-6791-3p, hsa-miR-500b-3p, hsa-miR-3187-3p, hsa-miR-5683, hsa-miR-6782-3p, hsa-miR-3679-5p, hsa-miR-186-3p, hsa-miR-6864-5p, hsa-miR-6790-3p, hsa-miR-660-3p, hsa-miR-372-3p
